methyl/ethyl malonyl-CoA decarboxylase activity
Gallus gallus, Gene Ontology annotations

Catalysis of the reaction: (S)-methylmalonyl-CoA + H+ = CO2 + propanoyl-CoA or (2S)-ethylmalonyl-CoA + H+ = butanoyl-CoA + CO2.

Identifier: GO:0004492
Parent terms: is a carboxy-lyase activity
Aspect: molecular function
Evidence codes: IEA electronic annotation; ISS sequence or structural similarity

Genes annotated directly (1):
- ECHDC1 (ethylmalonyl-CoA decarboxylase 1): enables, IEA; ISS
